true
Homo sapiens, Harmonizome dataset GeneRIF Biological Term Annotations

Set type: biological term
Association: gene-biological term associations from literature-supported statements describing functions of genes
Measurement: association by literature curation

Genes (118):
ACADSB, ACO2, ADAM33, ADARB1, ALOX5, ANK3, ANPEP, API5, ARG1, ARHGEF5, ARMS2, ASXL1, BDNF, BIRC5, BNIP3, BRAF, BRCA1, BRCA2, CASP2, CCND1, CDKAL1, CDKN2A, CFH, CLCN4, CLPTM1L,
CNR2, CNTN4, COL3A1, COL5A2, COMT, CREBBP, CRHR1, CRHR2, CRP, CST3, CTNNB1, CXCL8, DLG5, DNAJB11, DRD2, DRD4, EN2, EPCAM, EPO, EPOR, ERG, F2, F7, FAN1, FANCB,
FBN1, FCER2, G6PD, GCG, GFAP, GJB3, GJB4, GLA, GRIN2A, HTR2A, IDH1, IGF1R, INSIG2, ITGA6, JAK2, KCNH5, KCNMA1, LGI1, LHCGR, LMO2, LORICRIN, LPAR1, LRP1, MALT1, MAN1B1,
MAPK10, MCM2, MET, MIR224, MIR708, MSTN, MTHFR, MUC1, MUC5AC, MUM1, MYBPC3, NAMPT, NF1, NT5C, NT5C3A, PADI4, PCA3, PDF, PDGFRA, PKD2, PKD2L1, PPARA, PPP3CC, PTPN22, PYY,
RSPO1, SERPINE1, SMTN, SPINK5, SRY, TCERG1, TCF7L2, TLR2, TNF, TNNT2, TOP2A, TP53, TSHR, UCN3, UGT1A9, VWF, WNT4, ZNF804A
